Organism: Candida albicans SC5314
Source: Gene Ontology annotations
Aspect: biological process
Evidence codes: IBA biological aspect of ancestor

Genes annotated directly (1):
- RAC1 (Rho family GTPase): involved in, IBA

Further genes annotated to more specific terms (29):
- CDC14 (phosphoprotein phosphatase)
- CAALFM_CR01180WA (uncharacterized protein)
- PRK1 (serine/threonine protein kinase)
- PFY1 (profilin)
- SLA1 (cytoskeletal protein-binding protein)
- CBK1 (serine/threonine protein kinase)
- CAALFM_C106700WA (uncharacterized protein)
- MYO5 (myosin 5)
- BNR1 (Bnr1p)
- SAC6 (fimbrin)
- MLC1 (Mlc1p)
- CAALFM_CR00600CA (uncharacterized protein)
- COF1 (cofilin)
- CAALFM_C401950WA (F-actin-capping protein subunit beta)
- SPR28 (Spr28p)
- ARC40 (Arc40p)
- SUR7 (Sur7p)
- MYO1 (myosin 1)
- ARC35 (Arc35p)
- TPM2 (tropomyosin)
- FMP45 (Fmp45p)
- SEP7 (septin)
- AKL1 (serine/threonine protein kinase)
- BNI1 (formin)
- IQG1 (Iqg1p)
- WAL1 (actin-binding protein)
- CDC11 (septin)
- MOB2 (Mob2p)
- RVS161 (amphiphysin-like protein)

GO term: cortical cytoskeleton organization
A process that is carried out at the cellular level which results in the assembly, arrangement of constituent parts, or disassembly of cytoskeletal structures in the cell cortex, i.e. just beneath the plasma membrane.
Identifier: GO:0030865
Synonyms: cortical cytoskeleton organisation
Parent terms: is a cytoskeleton organization
Child terms with annotated genes: cortical actin cytoskeleton organization (29)
